Disease: Noonan syndrome 3
Species: Homo sapiens
Database: Alliance of Genome Resources disease annotations
Description: A Noonan syndrome that has material basis in heterozygous mutation in the KRAS gene.
Identifier: DOID:0060581
Synonyms: NS3
Parent terms: is a autosomal dominant disease; is a Noonan syndrome
Evidence codes: IAGP association of genotype and phenotype; IEA electronic annotation

Associated genes (3):
- HRAS (HRas proto-oncogene, GTPase): implicated via orthology, IEA based on Ras85D (Dme)
- NRAS (NRAS proto-oncogene, GTPase): implicated via orthology, IEA based on Ras85D (Dme)
- KRAS (KRas proto-oncogene, GTPase): implicated via orthology, IEA based on Kras (Mmu), Ras85D (Dme) | implicated, IAGP
